Organism: Homo sapiens
Source: miEAA, miRBase Seed family mature

microRNAs (1):
hsa-miR-6784-5p

microRNA set: CCGGGGC
